Set: LINC00174
Species: Homo sapiens
Database: Enrichr library lncHUB lncRNA Co-Expression
Set type: genes whose expression correlates most with the named gene across public RNA-seq samples
Resource: https://amp.pharm.mssm.edu/lnchub/

Genes (100):
- ACIN1 (apoptotic chromatin condensation inducer 1)
- AGAP4 (ArfGAP with GTPase domain, ankyrin repeat and PH domain 4)
- AGAP5 (ArfGAP with GTPase domain, ankyrin repeat and PH domain 5)
- AGAP6 (ArfGAP with GTPase domain, ankyrin repeat and PH domain 6)
- ANKRD11 (ankyrin repeat domain 11)
- ATXN2L (ataxin 2 like)
- C2orf92 (chromosome 2 open reading frame 92)
- C6orf163 (chromosome 6 open reading frame 163)
- CCDC14 (coiled-coil domain containing 14)
- CCNL2 (cyclin L2)
- CDK3 (cyclin dependent kinase 3)
- CENATAC (centrosomal AT-AC splicing factor)
- CEP95 (centrosomal protein 95)
- CHKB (choline kinase beta)
- CHKB-CPT1B (CHKB-CPT1B readthrough (NMD candidate))
- CLASRP (CLK4 associating serine/arginine rich protein)
- CLK2 (CDC like kinase 2)
- DBF4B (DBF4B-CDC7 kinase regulatory subunit)
- DMTF1 (cyclin D binding myb like transcription factor 1)
- DNAH1 (dynein axonemal heavy chain 1)
- DNHD1 (dynein heavy chain domain 1)
- DRICH1 (aspartate rich 1)
- FAM193B (family with sequence similarity 193 member B)
- FAM229A (family with sequence similarity 229 member A)
- FKBP6 (FKBP prolyl isomerase family member 6 (inactive))
- FNBP4 (formin binding protein 4)
- GIGYF1 (GRB10 interacting GYF protein 1)
- GOLGA6L10 (golgin A6 family like 10)
- GOLGA6L4 (golgin A6 family like 4)
- GOLGA6L9 (golgin A6 family like 9)
- HSPBAP1 (HSPB1 associated protein 1)
- INPP5E (inositol polyphosphate-5-phosphatase E)
- INTS3 (integrator complex subunit 3)
- L3MBTL1 (L3MBTL histone methyl-lysine binding protein 1)
- LENG8 (leukocyte receptor cluster member 8)
- LUC7L (LUC7 like)
- LUC7L3 (LUC7 like 3 pre-mRNA splicing factor)
- LY6G5B (lymphocyte antigen 6 family member G5B)
- MSH5 (mutS homolog 5)
- MSH5-SAPCD1 (MSH5-SAPCD1 readthrough (NMD candidate))
- MZF1 (myeloid zinc finger 1)
- NPIPA1 (nuclear pore complex interacting protein family member A1)
- NPIPA2 (nuclear pore complex interacting protein family member A2)
- NPIPA3 (nuclear pore complex interacting protein family member A3)
- NPIPA5 (nuclear pore complex interacting protein family member A5)
- NPIPA7 (nuclear pore complex interacting protein family member A7)
- NPIPA9 (nuclear pore complex interacting protein family member A9)
- NPIPB11 (nuclear pore complex interacting protein family member B11)
- NPIPB12 (nuclear pore complex interacting protein family member B12)
- NPIPB13 (nuclear pore complex interacting protein family, member B13)
- NPIPB2 (nuclear pore complex interacting protein family member B2)
- NPIPB3 (nuclear pore complex interacting protein family member B3)
- NPIPB4 (nuclear pore complex interacting protein family member B4)
- NPIPB5 (nuclear pore complex interacting protein family member B5)
- NPIPB6 (nuclear pore complex interacting protein family member B6)
- NPIPB7 (nuclear pore complex interacting protein family member B7)
- NPIPB8 (nuclear pore complex interacting protein family member B8)
- NPIPB9 (nuclear pore complex interacting protein family member B9)
- PILRB (paired immunoglobin like type 2 receptor beta)
- PLA2G6 (phospholipase A2 group VI)
- POLG2 (DNA polymerase gamma 2, accessory subunit)
- POLM (DNA polymerase mu)
- POM121 (POM121 transmembrane nucleoporin)
- RAD52 (RAD52 DNA repair protein)
- RBM25 (RNA binding motif protein 25)
- RBM33 (RNA binding motif protein 33)
- RBM5 (RNA binding motif protein 5)
- RBM6 (RNA binding motif protein 6)
- RGL4 (ral guanine nucleotide dissociation stimulator like 4)
- RSRP1 (arginine and serine rich protein 1)
- SETD1A (SET domain containing 1A, histone lysine methyltransferase)
- SFSWAP (splicing factor SWAP)
- SRRM2 (serine/arginine repetitive matrix 2)
- STK36 (serine/threonine kinase 36)
- STX16 (syntaxin 16)
- SZT2 (SZT2 subunit of KICSTOR complex)
- TAF1C (TATA-box binding protein associated factor, RNA polymerase I subunit C)
- TAS2R5 (taste 2 receptor member 5)
- TBC1D3 (TBC1 domain family member 3)
- TBC1D3E (TBC1 domain family member 3E)
- TEPSIN (TEPSIN adaptor related protein complex 4 accessory protein)
- TIA1 (TIA1 cytotoxic granule associated RNA binding protein)
- TRIM66 (tripartite motif containing 66)
- TRIM73 (tripartite motif containing 73)
- TRPV1 (transient receptor potential cation channel subfamily V member 1)
- TSSK3 (testis specific serine kinase 3)
- TTLL3 (tubulin tyrosine ligase like 3)
- TUBGCP6 (tubulin gamma complex component 6)
- WASHC1 (WASH complex subunit 1)
- WDR27 (WD repeat domain 27)
- WDR90 (WD repeat domain 90)
- YJU2B (YJU2 splicing factor homolog B)
- ZNF26 (zinc finger protein 26)
- ZNF273 (zinc finger protein 273)
- ZNF276 (zinc finger protein 276)
- ZNF335 (zinc finger protein 335)
- ZNF337 (zinc finger protein 337)
- ZNF692 (zinc finger protein 692)
- ZNF783 (zinc finger protein 783)
- ZNF789 (zinc finger protein 789)
